Phenotype: abnormal olfactory bulb morphology
Species: Mus musculus
Database: Mouse Genome Informatics, Mammalian Phenotype annotations of single-gene genotypes
Description: any structural anomaly of the forebrain region that coordinates neuronal signaling involved in the perception of smell; it receives input from the sensory neurons and outputs to the olfactory cortex
Identifier: MP:0000819
Synonyms: abnormal olfactory bulb
Parent terms: is a abnormal olfactory lobe morphology
Child terms with annotated genes: abnormal olfactory bulb development (31); small olfactory bulb (52); absent olfactory bulb (17); abnormal olfactory bulb interneuron morphology (7); abnormal olfactory bulb layer morphology (23); abnormal olfactory bulb subventricular zone morphology (1); enlarged olfactory bulb (1); abnormal olfactory bulb position (3)

Genes whose perturbation gives this phenotype (62):
- Trp53bp2 (transformation related protein 53 binding protein 2): Trp53bp2<tm1Xlu>/Trp53bp2<tm1Xlu> PMID:27447114
- Agtpbp1 (ATP/GTP binding protein 1): Agtpbp1<pcd>/Agtpbp1<pcd> PMID:1061118; Agtpbp1<pcd-Tg(Dhfr)1Jwg>/Agtpbp1<pcd-Tg(Dhfr)1Jwg> PMID:2726749; Agtpbp1<pcd-6J>/Agtpbp1<pcd-6J>
- Zfp423 (zinc finger protein 423): Zfp423<tm1Reed>/Zfp423<tm1Reed> PMID:17521568
- Morc2a (microrchidia 2A): Morc2a<em1(IMPC)Wtsi>/Morc2a<em1(IMPC)Wtsi>
- Reln (reelin): Reln<rl-Orl>/Reln<rl-Orl> PMID:17494763
- Naglu (alpha-N-acetylglucosaminidase (Sanfilippo disease IIIB)): Naglu<tm1Efn>/Naglu<tm1Efn> PMID:10588735
- Pten (phosphatase and tensin homolog): Pten<tm1.1Hwu>/Pten<+> PMID:16818619
- Rpl38 (ribosomal protein L38): Rpl38<Ts>/Rpl38<+>
- Psph (phosphoserine phosphatase): Psph<tm1a(EUCOMM)Hmgu>/Psph<tm1a(EUCOMM)Hmgu>
- Setd5 (SET domain containing 5): Setd5<tm1a(EUCOMM)Wtsi>/Setd5<+>
- Vax1 (ventral anterior homeobox 1): Vax1<tm1Grl>/Vax1<tm1Grl> PMID:15590934
- Pcdha: Pcdha<tm3Tyag>/Pcdha<tm3Tyag> PMID:18353676; Pcdha<tm3Tyag>/Pcdha<tm3Tyag> PMID:19625505
- Lhx2 (LIM homeobox protein 2): Lhx2<tm1Dra>/Lhx2<tm1Dra> PMID:17350283
- Sall1 (spalt like transcription factor 1): Sall1<tm1Ryn>/Sall1<tm1Ryn> PMID:11688560; Sall1<tm2Ryn>/Sall1<tm2Ryn> PMID:11688560
- cb: cb/cb
- Ncam2 (neural cell adhesion molecule 2): Ncam2<tm1Mom>/Ncam2<tm1Mom> PMID:16531066
- H13 (histocompatibility 13): H13<tm1b(KOMP)Wtsi>/H13<tm1b(KOMP)Wtsi>
- Or10a4 (olfactory receptor family 10 subfamily A member 4): Or10a4<tm3Mom>/Or10a4<+> PMID:15186781; Or10a4<tm4Mom>/Or10a4<tm4Mom> PMID:15186781
- Sema3a (sema domain, immunoglobulin domain (Ig), short basic domain, secreted, (semaphorin) 3A): Sema3a<tm1.1Tyag>/Sema3a<tm1.1Tyag> PMID:12598627
- Cit (citron): Cit<tm1Fdc>/Cit<tm1Fdc> PMID:11086988
- Chd7 (chromodomain helicase DNA binding protein 7): Chd7<Whi>/Chd7<+> PMID:19809474
- Map1b (microtubule-associated protein 1B): Map1b<Gt(IRESBetageo)2Pgr>/Map1b<Gt(IRESBetageo)2Pgr> PMID:11085878; Map1b<tm1Rak>/Map1b<+> PMID:8577753
- Clp1 (CLP1, cleavage and polyadenylation factor I subunit): Clp1<tm1.1Pngr>/Clp1<tm1.1Pngr> PMID:24766809
- Kif14 (kinesin family member 14): Kif14<lag>/Kif14<lag> PMID:23308235
- Sox10 (SRY (sex determining region Y)-box 10): Sox10<tm1Weg>/Sox10<tm1Weg> PMID:23643381
- Fyn (Fyn proto-oncogene, Src family tyrosine kinase): Fyn<tm1Yik>/Fyn<tm1Yik> PMID:8264796
- Lrp2 (low density lipoprotein receptor-related protein 2): Lrp2<27SH>/Lrp2<27SH> PMID:22555591
- Atp11a (ATPase, class VI, type 11A): Atp11a<tm1a(KOMP)Wtsi>/Atp11a<tm1a(KOMP)Wtsi>
- Mecp2 (methyl CpG binding protein 2): Mecp2<tm1Vnar>/Y PMID:20163734; Mecp2<tm1.1Vnar>/Mecp2<tm1.1Vnar>; Mecp2<tm1.1Jae>/Y PMID:16446138
- Sox11 (SRY (sex determining region Y)-box 11): Sox11<tm1.2Llei>/Sox11<tm1.2Llei> PMID:23483698
- Rala (Ras like proto-oncogene A): Rala<tm1a(EUCOMM)Wtsi>/Rala<tm1a(EUCOMM)Wtsi>
- Cnga2 (cyclic nucleotide gated channel alpha 2): Cnga2<tm1Gvr>/Y PMID:10531436
- Adh7 (alcohol dehydrogenase 7 (class IV), mu or sigma polypeptide): Adh7<tm1Gdu>/Adh7<tm1Gdu> PMID:21075145
- Id2 (inhibitor of DNA binding 2): Id2<tm1Mcha>/Id2<tm1Mcha> PMID:19109490
- Prok2 (prokineticin 2): Prok2<tm1Qyz>/Prok2<tm1Qyz> PMID:15976302
- Zic2 (zinc finger protein of the cerebellum 2): Zic2<tm1Jaru>/Zic2<tm1Jaru> PMID:10677508
- Zeb1 (zinc finger E-box binding homeobox 1): Zeb1<Tw>/Zeb1<Tw> PMID:11776395
- Dlx5 (distal-less homeobox 5): Dlx5<tm1Jlr>/Dlx5<tm1Jlr> PMID:12533617
- Traf6 (TNF receptor-associated factor 6): Traf6<tm2a(EUCOMM)Wtsi>/Traf6<tm2a(EUCOMM)Wtsi>
- Vac14 (Vac14 homolog (S. cerevisiae)): Vac14<Gt(RRP155)Byg>/Vac14<Gt(RRP155)Byg> PMID:17956977
- Ccdc88a (coiled coil domain containing 88A): Ccdc88a<tm1Mat>/Ccdc88a<tm1Mat> PMID:21632933
- Efna2 (ephrin A2): Efna2<tm1Jgf>/Efna2<tm1Jgf> PMID:15713841
- Dab1 (disabled 1): Dab1<tm1Cpr>/Dab1<tm1Cpr> PMID:17494763
- B9d2 (B9 protein domain 2): B9d2<tm1a(EUCOMM)Wtsi>/B9d2<tm1a(EUCOMM)Wtsi>
- Rora (RAR-related orphan receptor alpha): Rora<sg>/Rora<sg> PMID:10321020
- Nek1 (NIMA (never in mitosis gene a)-related expressed kinase 1): Nek1<kat>/Nek1<kat> PMID:9070925; Nek1<kat-2J>/Nek1<kat-2J> PMID:9070925
- Casp3 (caspase 3): Casp3<tm1Dsp>/Casp3<tm1Dsp> PMID:15156583
- Arx (aristaless related homeobox): Arx<tm1Kki>/Y PMID:12379852
- Rpgrip1l (Rpgrip1-like): Rpgrip1l<tm1a(EUCOMM)Wtsi>/Rpgrip1l<tm1a(EUCOMM)Wtsi>
- Egfr (epidermal growth factor receptor): Egfr<tm1Mag>/Egfr<tm1Mag> PMID:7618084
- Npc1 (NPC intracellular cholesterol transporter 1): Npc1<m1N>/Npc1<m1N> PMID:24391715
- Trio (triple functional domain (PTPRF interacting)): Trio<tm1Mst>/Trio<tm1Mst> PMID:11050238
- Prnp (prion protein): Prnp<tm3Lnq>/Prnp<tm3Lnq> PMID:23959875
- Ncam1 (neural cell adhesion molecule 1): Ncam1<tm1Mag>/Ncam1<tm1Mag> PMID:8274281
- Adcy3 (adenylate cyclase 3): Adcy3<tm1Drs>/Adcy3<tm1Drs> PMID:12665798
- Ebf2 (early B cell factor 2): Ebf2<tm1Reed>/Ebf2<tm1Reed> PMID:14993187; Ebf2<tm2.1(Zfp423)Reed>/Ebf2<+> PMID:17521568
- Prokr2 (prokineticin receptor 2): Prokr2<tm1Api>/Prokr2<tm1Api> PMID:16537498
- Htt (huntingtin): Htt<tm1Mem>/Htt<tm7Mem> PMID:9398841
- Bbs5 (Bardet-Biedl syndrome 5): Bbs5<tm1a(EUCOMM)Wtsi>/Bbs5<tm1a(EUCOMM)Wtsi> PMID:33560420
- Pafah1b1 (platelet-activating factor acetylhydrolase, isoform 1b, subunit 1): Pafah1b1<tm2.2Awb>/Pafah1b1<+> PMID:9697693; Pafah1b1<tm1Awb>/Pafah1b1<+> PMID:9697693
- Map3k12 (mitogen-activated protein kinase kinase kinase 12): Map3k12<tm1Shir>/Map3k12<tm1Shir> PMID:17108173
- Ski (ski proto-oncogene): Ski<tm1Cco>/Ski<tm1Cco> PMID:11731796

Further genes annotated to more specific terms (74):
Apc2, Arb2a, Ccdc39, Cckar, Cdk5, Cdk5r1, Cdk5rap2, Chmp1a, Chtop, Cnga3, Csk, Ctnnb1, Cul3, Dcx, Dhx35, Dlx2, Dmrta2, Dscam, Ebf3, Emx2, Fezf1, Fgf8, Foxg1, Foxj1, Gli3,
Gucy2d, Hcn4, Hesx1, Hydin, Igf1, Kat6b, Kifbp, Kirrel2, Kirrel3, Klf7, Lrp8, Matcap1, Ncoa6, Ndst1, Ndufs4, Nmnat2, Nosip, Npy1r, Npy2r, Nr2e1, Olig1, Olig3, Omp, Or51e2, Or55b10,
Or8a1b, Otx2, Pax6, Pdzd8, Pgap1, Phgdh, Pink1, Plxnb2, Ptprs, Ranbp1, Rtp1, Sh2d3c, Sh3pxd2a, Shh, Svbp, Tbr1, Tdo2, Tfap2e, Top2b, Tshz1, Ttc21b, Tubb2b, Wdfy3, Wdr11
